Organism: Drosophila melanogaster
Source: FlyEnrichr library GO Biological Process GeneRIF Predicted zscore
Set type: genes predicted for the term from their co-expression with genes already linked to it

Genes (19):
- aPKC (atypical protein kinase C)
- chm (chameau)
- CtBP (C-terminal Binding Protein)
- Dcp-1 (Death caspase-1)
- EcR (Ecdysone receptor)
- Eph (Eph receptor tyrosine kinase)
- Ephrin (ephrin)
- fz (frizzled)
- Mad (Mothers against dpp)
- Pc (Polycomb)
- pho (pleiohomeotic)
- Pten (Phosphatase and tensin homolog)
- r2d2 (r2d2)
- SkpA (SKP1-related A)
- Su(H) (Suppressor of Hairless)
- SuUR (Suppressor of Under-Replication)
- Sxl (Sex lethal)
- Traf6 (TNF-receptor-associated factor 6)
- Utx (Utx histone demethylase)

Set: germarium-derived oocyte fate determination (GO:0007294)
